Disease: Hydrops Fetalis
Species: Homo sapiens
Database: DisGeNET, curated associations
UMLS: C0020305
Class: Disease or Syndrome

Associated genes (19):
- CCBE1 (collagen and calcium binding EGF domains 1): score 0.60; CTD, GENOMICS_ENGLAND; 2 papers
- HBA1 (hemoglobin subunit alpha 1): score 0.50; GENOMICS_ENGLAND; 0 papers
- HBA2 (hemoglobin subunit alpha 2): score 0.50; GENOMICS_ENGLAND; 0 papers
- KLF1 (KLF transcription factor 1): score 0.42; GENOMICS_ENGLAND; 1 papers
- ATP1A2 (ATPase Na+/K+ transporting subunit alpha 2): score 0.41; GENOMICS_ENGLAND; 1 papers
- GUSB (glucuronidase beta): score 0.41; GENOMICS_ENGLAND; 1 papers
- TALDO1 (transaldolase 1): score 0.41; GENOMICS_ENGLAND; 0 papers
- NEU1 (neuraminidase 1): score 0.40; GENOMICS_ENGLAND; 1 papers
- SLC17A5 (solute carrier family 17 member 5): score 0.40; GENOMICS_ENGLAND; 1 papers
- FOXC2 (forkhead box C2): score 0.32; GENOMICS_ENGLAND; 1 papers
- FLT4 (fms related receptor tyrosine kinase 4): score 0.32; GENOMICS_ENGLAND; 1 papers
- SGPL1 (sphingosine-1-phosphate lyase 1): score 0.31; GENOMICS_ENGLAND; 0 papers
- ASAH1 (N-acylsphingosine amidohydrolase 1): score 0.30; GENOMICS_ENGLAND; 1 papers
- LIPA (lipase A, lysosomal acid type): score 0.30; GENOMICS_ENGLAND; 1 papers
- SOS2 (SOS Ras/Rho guanine nucleotide exchange factor 2): score 0.30; GENOMICS_ENGLAND; 0 papers
- LZTR1 (leucine zipper like post translational regulator 1): score 0.30; GENOMICS_ENGLAND; 0 papers
- NMNAT2 (nicotinamide nucleotide adenylyltransferase 2): score 0.30; GENOMICS_ENGLAND; 2 papers
- BICD2 (BICD cargo adaptor 2): score 0.30; GENOMICS_ENGLAND; 1 papers
- FOXP3 (forkhead box P3): score 0.30; GENOMICS_ENGLAND; 1 papers
